Set: hindbrain structural organization (GO:0021577)
Species: Danio rerio
Database: FishEnrichr library GO Biological Process GeneRIF Predicted zscore
Set type: genes predicted for the term from their co-expression with genes already linked to it

Genes (58):
aicda, apela, asb11, asic1a, atp2b1a, bmp7a, cap2, cc2d2a, ccnd1, ccne1, cdk9, cdkn1bb, ctcf, cxcr4a, ddx39ab, dhx33, dkc1, dvl2, ezh2, fgf1a, foxh1, gas7a, gdf3, gemin2, grnb,
her5, hsp70.3, hsp90aa1.2, klf8, med10, mpi, msi2b, mych, myf6, naxe, nipblb, plrg1, pnrc2, pou5f3, pth1b, pth4, qtman, rac1a, rapsn, slc43a1a, snw1, sox11b, sox19a, sox3, sp5l,
stm, szl, tbx16, vgll4l, vox, vrtn, zic1, zic3
